Phenotype: vein
Organism: Danio rerio
Source: ZFIN single-gene phenotypes, by affected structure or process
Aspect: zebrafish anatomy
Vessels that carry blood to the heart.
Identifier: ZFA:0000082
Parent terms: is a blood vessel; part of blood vasculature
Child terms with annotated genes: caudal vein (39); common cardinal vein (33); anterior cardinal vein (4); posterior cardinal vein (89); hepatic vein (1); primordial hindbrain channel (21); intersegmental vein (40); posterior caudal vein (5); anterior cerebral vein (3); mid cerebral vein (7); primordial midbrain channel (9); primary head sinus (1); posterior cerebral vein (2); dorsal ciliary vein (1); dorsal longitudinal vein (3); optic vein (1); parachordal vessel (33); subintestinal vein (55); hyaloid vein (1); hepatic portal vein (1); mesencephalic vein (7); coronary vein (1)

Genes whose perturbation gives this phenotype (10):
- ap1g1 (adaptor related protein complex 1 subunit gamma 1): (malformed) sd2Tg; y1Tg + MO2-ap1g1 ZDB-PUB-170405-7
- ap1g2 (adaptor related protein complex 1 subunit gamma 2): (malformed) sd2Tg; y1Tg + MO1-ap1g2 ZDB-PUB-170405-7
- dre-mir-462 (microRNA 462): (increased distribution) WT + MO1-dre-mir-462 ZDB-PUB-181127-30
- dre-mir-731 (microRNA 731): (increased distribution) WT + MO1-dre-mir-731 ZDB-PUB-181127-30
- eng (endoglin): (endothelial cell increased amount) eng<mu130/mu130> ZDB-PUB-170523-5
- has2 (hyaluronan synthase 2): (protruding out of caudal fin subintestinal vein) sd2Tg; y1Tg + MO4-has2 ZDB-PUB-181215-16; (protruding out of caudal fin intersegmental vein) sd2Tg; y1Tg + MO4-has2 ZDB-PUB-181215-16
- hey2 (hes related family bHLH transcription factor with YRPW motif 2): (morphology) WT + MO1-hey2 ZDB-PUB-100621-20
- nr2f1b (nuclear receptor subfamily 2, group F, member 1b): (decreased distribution) TL + MO4-nr2f1b ZDB-PUB-151119-11; (cell decreased amount) y7Tg + MO4-nr2f1b ZDB-PUB-151119-11
- slc12a7a (solute carrier family 12 member 7a): (blood circulation decreased rate) slc12a7a<dmh39/+>; y1Tg ZDB-PUB-190902-23
- vegfaa (vascular endothelial growth factor Aa): (broken) WT + MO1-vegfaa ZDB-PUB-020306-5

Further genes annotated to more specific terms (247):
abcc12, ackr5, acta2, acvr1l, acvrl1, ada2b, adgra2, adgrl2a, adtrp1, aggf1, ahr2, ambra1a, ambra1b, amot, amotl2a, amotl2b, angpt1, angpt2b, apln, apoba, apoc2, apoeb, arhgef2b, arhgef7b, atg5,
bach2a, birc2, birc5a, bmper, c1ql4l, cald1b, camsap2b, ccbe1, ccm2, ccm2l, ccr7, cd248b, cd93, cdh5, cemip2, chrd, ciao3, clec14a, cltca, col2a1a, cpt1aa, crip2, csf1ra, cttnl, cxcl12b,
cxcr4a, cxxc5a, cygb1, dab2, dcc, dhx15, dlg4b, dlk2, dll4, dmd, dpm1, dre-mir-221, dync1li1, egf, egfl7, eif2b3, elavl1a, elmo1, engl, enox1, ephb4a, ephx2, esr2a, etsrp, etv5a,
f2r, f3a, fars2, fbn3, fer, fga, fgf8a, fgfbp1a, fkbpl, flt1, flt4, fn1a, foxc1a, fras1, frzb, ftr82, gata1a, gata2a, gbf1, gipc1, gja5b, gli2a, glrx2, grb2b, heg1,
hhex, hlx1, hoxd4a, hs6st2, hspa12b, hspg2, int, iqsec1a, iqsec1b, irak3, isl2a, itga2b, itgav, itgb1b, jam3b, kat7b, kcnh6a, kcnj8, kdrl, klf2a, kmt2d, kras, krit1, lamc3, ldlra,
lmln, lmo2, lnc.tie1, loxl5b, lpar1, lpla, magi3b, mbtps1, med14, meox1, mettl3, mia3, mib1, mios, mir10a, mir10b-1, mir126a, mir17a-1, mir27a, mir27b, mt2, mtbl, mtmr8, mts, mttp,
mvda, ndst1b, nme2b.1, nol9, nova2, npnta, nr2f2, nr3c1, nrp1a, nrp1b, ntn1a, ntn4, olig2, osr1, pak4, pank2, pdgfrb, peak1, phactr1, piezo1, pik3c2a, pku300, plcg1, plekhg5a, plekhg5b,
plxnd1, ppfia3, prkd1, prok2, prokr1a, psn, ptger3, ptprb, ptprja, rasa1a, rasip1, rbm24a, rbm24b, reck, rnf213a, rpl11, rptor, rspo1, s1pr1, scube1, scube2, sec14l8, sec23a, sema3d, serpinc1,
sh3gl3b, shc1, shoc2, slc16a2, slc2a1a, smad2, smad5, smad9, smarcal1, smo, smyd3, snrkb, sox18, sox7, spi1b, spry4, stk25b, svep1, tars1, tbx20, tbx5b, tek, thsd7aa, tie1, tln1,
tm4sf1, tnfrsf1b, tnnt2a, trim33, trpc1, tspan18a, twsg1b, ubiad1, unc45a, unc5b, vash1, vegfab, vegfba, vegfc, vezf1b, vhl, vps28, wnk1a, wnk1b, wnt5b, yap1, yjefn3
